Organism: Xenopus tropicalis
Source: Alliance of Genome Resources disease annotations
Evidence codes: IEA electronic annotation

Associated genes (1):
- ikbkb (inhibitor of kappa light polypeptide gene enhancer in B-cells, kinase beta): implicated via orthology, IEA based on IKBKB (Hsa), Ikbkb (Mmu)

Disease: immunodeficiency 15A
A combined T cell and B cell immunodeficiency characterized by immune dysregulation, combined T and B cell deficiency, inflammation, and epithelial defects that has material basis in heterozygous missense mutation in the IKBKB gene on chromosome 8p11.21.
Identifier: DOID:0111960
Synonyms: IMD15A
Parent terms: is a autosomal dominant disease; is a combined T cell and B cell immunodeficiency; is a IMMUNODEFICIENCY 15
